microRNA set: FLJ20373
Species: Homo sapiens
Database: miEAA, NPInter mature

microRNAs (10):
hsa-miR-495-3p hsa-miR-30e-3p hsa-miR-141-3p hsa-miR-30c-1-3p hsa-miR-200a-3p hsa-miR-194-5p hsa-miR-30b-3p hsa-miR-30a-3p hsa-miR-30d-3p hsa-miR-5688
